GO term: neuroepithelial cell differentiation
Species: Mus musculus
Database: Gene Ontology annotations
Description: The process in which epiblast cells acquire specialized features of neuroepithelial cells.
Identifier: GO:0060563
Parent terms: is a columnar/cuboidal epithelial cell differentiation
Child terms with annotated genes: neuroendocrine cell differentiation (11); odontoblast differentiation (8)
Aspect: biological process
Evidence codes: IEA electronic annotation; IGI genetic interaction; IMP mutant phenotype; ISO sequence orthology

Genes annotated directly (11):
- Abl1 (Abl proto-oncogene 1, non-receptor tyrosine kinase): acts upstream of or within, IGI with Abl2 PMID:9883720 | involved in, IEA
- Abl2 (ABL proto-oncogene 2, non-receptor tyrosine kinase): acts upstream of or within, IGI with Abl1 PMID:9883720 | involved in, IEA
- Afdn (afadin, adherens junction formation factor): acts upstream of or within, IGI with Emx1 PMID:25100583
- B9d1 (B9 protein domain 1): acts upstream of or within, IMP PMID:22179047
- Cdh2 (cadherin 2): acts upstream of or within, IGI with Emx1 PMID:25100583
- Emx1 (empty spiracles homeobox 1): acts upstream of or within, IGI with Afdn PMID:25100583; IGI with Cdh2 PMID:25100583
- Fgf8 (fibroblast growth factor 8): involved in, IEA; ISO
- Kdm2a (lysine (K)-specific demethylase 2A): acts upstream of or within, IMP PMID:25463925
- Sox11 (SRY (sex determining region Y)-box 11): involved in, IMP PMID:20646169
- Sox4 (SRY (sex determining region Y)-box 4): involved in, IMP PMID:20646169
- Tmem231 (transmembrane protein 231): acts upstream of or within, IMP PMID:22179047

Further genes annotated to more specific terms (18):
Bccip, Mir875, Arx, Wnt11, Fam20c, Insm1, Wnt4, Smad2, Fgf2, Bmp2, Dlx3, Ascl1, Tgfb1, Lef1, Dspp, Pax4, Ift80, Rfx6
